MP_LETHALITY_AT_WEANING_INCOMPLETE_PENETRANCE
Mus musculus, MSigDB 2026.2.Mm, Mammalian Phenotype Ontology

the appearance of lower than Mendelian ratios of organisms of a given genotype due to death of some, but not all of the organisms at weaning age

Exact source: MP:0011084

Members (44):
- Asnsd1 (asparagine synthetase domain containing 1)
- Atp8a2 (ATPase, aminophospholipid transporter-like, class I, type 8A, member 2)
- Bckdk (branched chain ketoacid dehydrogenase kinase)
- Ccr10 (C-C motif chemokine receptor 10)
- Clcn3 (chloride channel, voltage-sensitive 3)
- Cntnap1 (contactin associated protein-like 1)
- Colq (collagen like tail subunit of asymmetric acetylcholinesterase)
- Dnm2 (dynamin 2)
- Dsg3 (desmoglein 3)
- Fgf9 (fibroblast growth factor 9)
- Fgfr3 (fibroblast growth factor receptor 3)
- Gfus (GDP-L-fucose synthase)
- Gsx1 (GS homeobox 1)
- Hcn2 (hyperpolarization-activated, cyclic nucleotide-gated K+ 2)
- Hey2 (hairy/enhancer-of-split related with YRPW motif 2)
- Hpse2 (heparanase 2)
- Htr2c (5-hydroxytryptamine (serotonin) receptor 2C)
- Kcnj6 (potassium inwardly-rectifying channel, subfamily J, member 6)
- Kit (Kit proto-oncogene receptor tyrosine kinase)
- Lpin1 (lipin 1)
- Map3k11 (mitogen-activated protein kinase kinase kinase 11)
- Nemf (nuclear export mediator factor)
- Nes (nestin)
- Nfix (nuclear factor I/X)
- Ostm1 (osteopetrosis associated transmembrane protein 1)
- Pah (phenylalanine hydroxylase)
- Pfkm (phosphofructokinase, muscle)
- Plcb1 (phospholipase C, beta 1)
- Ptprc (protein tyrosine phosphatase receptor type C)
- Rora (RAR-related orphan receptor alpha)
- Sema3a (sema domain, immunoglobulin domain (Ig), short basic domain, secreted, (semaphorin) 3A)
- Sfn (stratifin)
- Slc35c1 (solute carrier family 35, member C1)
- Slc6a5 (solute carrier family 6 (neurotransmitter transporter, glycine), member 5)
- Slc9a1 (solute carrier family 9 (sodium/hydrogen exchanger), member 1)
- Snap91 (synaptosomal-associated protein 91)
- Sox10 (SRY (sex determining region Y)-box 10)
- Stx1a (syntaxin 1A (brain))
- Tshr (thyroid stimulating hormone receptor)
- Twsg1 (twisted gastrulation BMP signaling modulator 1)
- Vax1 (ventral anterior homeobox 1)
- Vipr1 (vasoactive intestinal peptide receptor 1)
- Zbtb20 (zinc finger and BTB domain containing 20)
- Zfp423 (zinc finger protein 423)
